Organism: Homo sapiens
Source: Probes & Drugs

Targets (4):
- DNMT1 (DNA methyltransferase 1): inhibitor; biochemical pActivity 6.44; cellular pActivity 5.85
- EHMT2 (euchromatic histone lysine methyltransferase 2): inhibitor; biochemical pActivity 8.1
- EHMT1 (euchromatic histone lysine methyltransferase 1): biochemical pActivity 8.1
- DNMT3B (DNA methyltransferase 3 beta): cellular pActivity 5.92

Compound: CM-272
